# POU3F3 (POU class 3 homeobox 3)

Organism: Homo sapiens
Source: ChEA3 tissue library, adipose
Content: genes co-expressed with the factor in samples of this tissue

Co-expressed genes (300):
ITGA10, CCDC8, VSTM2L, PRR16, OPN3, TSPAN5, MRC2, SLC39A13, COL8A1, RECK, AC226119.4, RPS6KA2, IGF2BP2, SLITRK1, SIX2, FIBIN, TRAM2, ULBP1, CNN2, ANKRD34A, CHPF2, RP11-452G18.2, EPHB3, TRNP1, COL1A1,
DDAH1, LOXL1, NAGS, PLEC, SLC38A4, RPS2P46, TMED3, COL1A2, SLC9D1, MARVELD1, EVA1B, COL11A1, MEIS3, CH17-472G23.1, ADAM9, GPSM1, TP53I11, GRIN2D, WNT5B, FSCN1, P3H3, FBLN5, MARCHF10, FJX1, BAX,
PFN2, FZD1, CHST2, FKBP10, ITGBL1, TRPV4, FZD2, FOXL1, NT5DC2, WDR1, CBARP, IGF2BP3, PLIN3, GPX8, MTSS2, PAMR1, THSD4, HTR1B, ADRA1B, KCNIP3, NID1, EHD3, CCN2, CHN1, GALNT10,
PLXNA1, SCARF2, PALLD, CORIN, GGTLC4P, PRAF2, LTBP1, P3H4, P3H1, PIK3R2, MAGED1, COL21A1, SORCS2, MFAP2, MKX, OSTC, ROR2, RPS2P55, RALGPS2, TPM4, CDH11, SAP30, FHL3, FAM180A, RAB34,
TMEFF2, VASN, SLC35B2, PRSS23, STEAP1B, NCDN, H4C13, ERBB2, TLCD3A, SEPTIN9, IFNE, PRKCA, NIBAN2, SERINC2, B3GALT2, DNAJC12, COL3A1, TPBG, SLC6A15, PCOLCE, GJA3, GNB3, SEC61A1, FBLN1, ARSJ,
ACTL10, MTX1LP, PDLIM2, MATN3, SEC24D, SLC35E4, PDLIM7, MFGE8, TMEM119, S100A3, NAB2, TMEM263, HS6ST1, SLC45A1, GARS1, COL5A2, MYO1D, NCS1, FN1, BMP1, ELOVL4, EFEMP2, ZNF497, ZNF668, SDC4,
EMP3, PYCR1, KDELR2, UBE2Z, VCL, IL20RB, CHPF, CARM1, IL31RA, SLC44A1, LRATD1, HIF1A, KCTD17, PRKD1, LRRC42, SUSD2, CKAP4, ARMCX2, TBC1D2, UCK2, CALU, OLFML2A, TPM2, LAGE3P1, CPLANE2,
RAI14, CTHRC1, VARS1, COPG1, GOLM1, SERP2, PCDHGC3, UBFD1, NAT14, GCNT1, TRIM46, CALD1, CERCAM, CCDC78, TIPE3, SOX12, NLRP10, TMEM171, RPL29P19, SYDE1, AC234582.1, ITGA4, ERCC2, TMEM240, ERGIC1,
CPNE7, CHST14, GRAMD2B, GALNT2, CCDC54, SERPINH1, TUSC3, COL5A1, FHL2, SNX8, ATP8B2, PDIA5, LLGL1, MGAT4B, SCRN1, RAB11FIP5, SPOCK1, AXL, CDC42EP5, PDGFRB, LTBP2, TCF3, PLOD1, RP13-608F4.5, IKBIP,
ZFP69B, UBE2FP1, IFNWP19, NSMF, ITGA5, PTX3, SPRN, OXTR, RP11-48O20.5, CBS, ADAM10, JAM3, CCN4, ZSWIM5P2, RIN1, MINAR1, AC007325.1, MTHFD2, COLGALT1, LMO7, GDF5, MYOF, FNDC10, TCEAL9, SLC6A9,
ACTG1, CAMK2N1, DUX4L26, OSBPL3, WNT5A, ALDH18A1, ZYX, CREB3L1, AP3D1, RGS7, COMT, SHISA4, SACS, LOX, MYDGF, BRINP1, RPS11P5, HGF, NUDT11, BASP1, MAGED4B, PRR15, PTK7, SH3BP4, ALCAM,
SH3GL1, PRMT6, B3GNT9, GLI2, POFUT2, ODAD2, KIF3C, CANT1, HAGHL, RP11-114M1.3, SGMS2, COL8A2, ULBP2, IRAK1, NRSN2, GPR63, PTGER1, HCN2, MPZL1, IER5, CLIP3, TMEM98, BEX3, CAD, NID2
